cardiac muscle cell apoptotic process
Danio rerio, FishEnrichr library Phenotype GeneRIF

Set type: genes linked to the term through PubMed papers that mention both

Genes (12):
bag3, calr, erp44, gata5, gata6, mybpc2b, nkx2-5, ppp2r3a, smad4a, tbx20, tmem88a, tp53
